TESK2 (Homo sapiens): relations recorded in MSigDB transcription factor motif sets

TESK2 has its expression controlled by ARNT; CEBPA; MAX; MYC; MYCN; PRRX2.